Organism: Homo sapiens
Source: Enrichr library Rare Diseases GeneRIF ARCHS4 Predictions
Set type: genes associated with a disease
Resource: https://www.ncbi.nlm.nih.gov/gene/about-generif

Genes (200):
ABCA8, ABL1, AC255361.1, ACACB, ACO1, ACSL1, ACSM5, ADAM33, ADAMTS2, ADCY6, ADGRA2, ADGRD1, ADH1B, ADIRF, ADRA2A, AEBP1, AGPAT2, AL513122.2, ALDH2, ANGPTL2, AOC3, AQP1, AQP7, ARHGAP35, ARHGEF17,
BGN, BOK, BTNL9, C14orf180, C1QTNF1, C1R, C1S, CAVIN1, CCL14, CD151, CD248, CD81, CDC42BPB, CFD, CHRDL1, CIDEA, CIDEC, CLEC3B, CLMP, CNOT12, COL15A1, COL16A1, COL18A1, COL6A1, COL6A2,
COPZ2, CTIF, CYB5R3, CYBRD1, DCN, DDR2, DGAT2, DOCK6, DPT, ECM2, EFEMP2, EHD2, ELN, EMILIN1, ENG, EPAS1, EVC, FABP4, FBLN1, FBLN2, FBLN5, FBN1, FERMT2, FHL1, FMOD,
FP325317.1, FSTL1, FZD4, G0S2, GAS6, GHR, GPAM, GPD1, GPIHBP1, GSN, GYG2, H6PD, HEG1, HSPA12B, HSPB6, HSPG2, HTRA1, HTRA3, IGFBP4, ISLR, ITGA7, ITGBL1, ITIH5, JCAD, KANK2,
KCNIP2, LAMA2, LAMA4, LAMB1, LAMB2, LAMC1, LEP, LIMS2, LIPE, LPL, LRP1, LRRC32, LTBP2, LTBP4, MAP4, MCAM, MFAP4, MMP2, MMRN2, MRAS, MRC2, MRGPRF, MXRA8, MYL9, MYO1C,
NBL1, NDST1, NFE2L1, NFIX, NHERF2, NID1, NPR1, NUCB1, PALM2AKAP2, PALMD, PARVA, PC, PCOLCE, PCOLCE2, PDGFRB, PHLDB1, PICALM, PLAC9, PLIN1, PLIN4, PLPP3, PLXND1, PNPLA2, PODN, PRELP,
PRRX1, PTPRM, PXDC1, QSOX1, RAB3IL1, RAMP3, RAPGEF3, RETSAT, RHOQ, RP5-1052I5.2, RPS6KA2, RRAS, SAA1, SASH1, SCARA5, SEMA3G, SERPINF1, SERPING1, SH3D19, SH3PXD2A, SIK2, SKI, SLC12A4, SLIT3, SNX33,
SNX9, SORBS1, SORBS3, SPTBN1, SVEP1, SYNPO, TAOK2, TBC1D2B, TIMP2, TLN2, TNS1, TNS2, TNXB, TRARG1, TSPAN9, TWIST2, UBR4, VASN, VEGFB, VWF, XG, ZBTB47, ZC3H7B, ZCCHC24, ZSWIM8

Gene list: Sonoda syndrome
